GO term: sulfur oxidation
Species: Mus musculus
Database: Gene Ontology annotations
Description: The chemical reactions and pathways resulting the addition of oxygen to elemental sulfur.
Identifier: GO:0019417
Synonyms: sulphur oxidation
Parent terms: is a sulfur compound metabolic process
Aspect: biological process
Evidence codes: IDA direct assay; IEA electronic annotation; ISO sequence orthology

Genes annotated directly (5):
- Fmo1 (flavin containing monooxygenase 1): involved in, IEA; ISO
- Fmo2 (flavin containing monooxygenase 2): involved in, IEA; ISO
- Mical1 (microtubule associated monooxygenase, calponin and LIM domain containing 1): involved in, IDA PMID:23911929; IDA PMID:26935886; IEA
- Mical2 (microtubule associated monooxygenase, calponin and LIM domain containing 2): involved in, IDA PMID:23911929; IDA PMID:23927065; IEA
- Mical3 (microtubule associated monooxygenase, calponin and LIM domain containing 3): involved in, IEA
